Organism: Saccharomyces cerevisiae S288C
Source: Alliance of Genome Resources disease annotations
Evidence codes: IEA electronic annotation; IMP mutant phenotype; ISS sequence or structural similarity

Associated genes (2):
- ATP6 (F1F0 ATP synthase subunit a): implicated, IMP PMID:28986220; ISS based on MT-ATP6 (Hsa) PMID:28986220
- CDC73 (Cdc73p): marker via orthology, IEA based on CDC73 (Hsa) | implicated via orthology, IEA based on CDC73 (Hsa)

Disease: parathyroid carcinoma
An endocrine gland cancer located in the parathyroid glands located in the neck.
Identifier: DOID:1540
Synonyms: carcinoma of parathyroid gland; malignant neoplasm of parathyroid gland; malignant neoplasm of the parathyroid; malignant tumor of parathyroid gland; neoplasm of parathyroid gland; parathyroid carcinomas
Parent terms: is a carcinoma; is a Parathyroid Cancer
